# FASN

Organism: Homo sapiens
Source: miEAA, miRTarBase mature

microRNAs (46):
- hsa-miR-615-3p
- hsa-miR-10b-5p
- hsa-miR-6861-5p
- hsa-miR-1268a
- hsa-miR-3182
- hsa-miR-222-3p
- hsa-miR-197-3p
- hsa-miR-423-3p
- hsa-miR-92b-3p
- hsa-miR-1-3p
- hsa-miR-130b-5p
- hsa-miR-486-3p
- hsa-miR-6771-3p
- hsa-miR-15a-5p
- hsa-miR-331-3p
- hsa-miR-17-5p
- hsa-miR-4774-3p
- hsa-miR-15b-5p
- hsa-miR-186-5p
- hsa-miR-93-5p
- hsa-miR-2110
- hsa-miR-484
- hsa-miR-26a-5p
- hsa-miR-6776-5p
- hsa-miR-1303
- hsa-miR-27b-3p
- hsa-miR-16-5p
- hsa-miR-324-3p
- hsa-miR-92a-3p
- hsa-miR-4668-3p
- hsa-miR-6838-5p
- hsa-miR-497-5p
- hsa-miR-193b-3p
- hsa-miR-30c-5p
- hsa-miR-1264
- hsa-miR-6740-3p
- hsa-miR-326
- hsa-miR-942-5p
- hsa-miR-15b-3p
- hsa-miR-10a-5p
- hsa-miR-532-5p
- hsa-miR-424-5p
- hsa-miR-877-3p
- hsa-miR-744-5p
- hsa-miR-195-5p
- hsa-miR-4314
